# Pro-B cell, Bone marrow

Organism: Homo sapiens
Source: CellMarker 2.0
Tissue: Bone marrow
Condition: normal

Marker genes (2):
- RAG1 (recombination activating 1): experiment (PMID 34349096)
- VPREB1 (V-set pre-B cell surrogate light chain 1): experiment (PMID 34349096)

Cell Ontology: CL:0000826
Papers: Dysregulated hematopoiesis in bone marrow marks severe COVID-59. Cell discovery 2021 (PMID 34349096)
